Pattern dystrophy of the retina
Homo sapiens, Human Phenotype Ontology gene annotations

A spectrum of fundoscopic appearances characterized by the development of a variety of patterns of deposits predominantly in the macular area. The deposits are typically bilateral, relatively symmetrical, yellow/white and associated with changes at the level of the retinal pigment epithelium. With time, retinal atrophy may occur. A number of pattern dystrophy subtypes have been described including butterfly-shaped dystrophy, reticular dystrophy (net-like pattern) and fundus pulverulentus (granular, mottled pigmentation).

Identifier: HP:0007963
Parent terms: is a Macular dystrophy
Child terms with annotated genes: Reticular retinal dystrophy (1)

Genes with this phenotype in their diseases (2):
- PRPH2 (peripherin 2): patterned macular dystrophy 1 (OMIM:169150, 6/6)
- CTNNA1 (catenin alpha 1): patterned macular dystrophy 2 (OMIM:608970, 11/14)
